Organism: Homo sapiens
Source: Harmonizome dataset Allen Brain Atlas Adult Human Brain Tissue Gene Expression Profiles
Set type: tissue
Association: gene-tissue associations by differential expression of gene across tissues
Measurement: gene expression by microarray

High expression (583):
ADGRD1, SLC19A4P, HABP2, WNT3, UBL4B, LRRTM2, B3GLCT, NEXN, ADGRG6, KIAA0319, TP53I3, AIRIM, ABHD12B, MED19, RBPMS2, PLCG2, SMCO2, CYLD, ADAMTSL1, MCF2, TESK1, TBK1, STING1, CASQ2, VWC2,
VASH2, FRAS1, HRH3, ATAD2, WNT2, ACSL3, PRKG2, MYO1B, DHX58, PALM2AKAP2, RTTN, KITLG, CTSC, CLMN, CPLX3, FLJ32790, STPG1, VOPP1, ABTB3, SPHAR, NKD1, THSD4, PDGFRL, TCF7L2, NOD2,
DTX2, CNTN4, CYP27C1, PITPNM1, SLC8A3, CIT, CELF2, EGFEM1P, COL10A1, GPA33, NLGN4X, TEAD4, CD247, PCOLCE2, PTPN3, DDAH1, PTHLH, GALM, DMBX1, HEBP2, LOC440434, GDF10, OPRL1, DPYS, FAM20A,
RAB4A, RGS16, RORA, PRKCH, LYPD6B, WLS, GRAMD2A, TINCR, PCDHB14, MATN3, ATP2A2, SLC8A1, GRIN2D, SVOPL, LRRTM1, OPN1MW, RDH12, ASAP1, ADGRA1, GRIP2, PITPNC1, NTNG1, VENTX, ZDHHC22, SLC1A1,
KLHL41, CCDC68, EML4, CARD11, SH3KBP1, B4GALT6, TMEM50B, HSPH1, SLC35D1, FIGN, PTPRJ, GALNT14, TSPAN2, MMP15, SHISA9, NOG, TAFA4, CTNND1, SULF1, VANGL1, GPR4, SHOX2, CCBE1, LHFPL3, HTR7,
BCHE, CPNE7, SULT2B1, PDCD1, SAMD5, CRH, FGF13, CHRNA4, OSBPL5, IGSF3, PLA2G15, ATP2C1, EEF2KMT, ILDR2, MGC12916, NPL, ROBO1, RGS3, FZD9, RCC2, CNKSR3, LYPD6, RGS8, SLC2A13, MANEA,
ANKRD34C, ASCL2, PAMR1, NTAQ1, ANHX, HES4, FAM110A, LHX9, BRMS1L, GABBR1, GSR, LRRC17, KCTD17, ZNF404, CACNA1G, TPD52, ITGA5, OVOS1P, TGOLN2, SP5, DDX10P2, XPR1, CALML3, UROS, AMOTL1,
HCN4, MARCHF3, NMT2, HMGB3, TMEM41A, IRAG1, LOC100129781, GNL3, STS, KIAA0825, TMEM131, IL1RAP, TOX3, LMO7DN, IFT57, FAM20C, PDE4D, ANGPTL6, DDX10, ARID5B, FJX1, RASSF3, TMEM108, C2CD2, ADARB2,
TLK1, LEF1, SHISA6, METRNL, ADRA1D, PCP4, N4BP3, CYFIP2, MIMS2, ADCY8, ISG15, PFKFB2, INSYN1, TSPAN12, OR3A2, RASSF5, ZMAT4, SYNDIG1L, REEP5, SESTD1, LRRC66, LOC100289350, RGS19, CREG1, TGFBR1,
DEFA5, GALNTL6, TRABD2A, COL4A3, BBS7, QTGAL, CTNNB1, ASIC4, OPRM1, KCNQ3, SAMD15, SLC23A2, ETHE1, SHD, OR7G1, GSG1L, SHISAL1, MID2, SYT9, PLAUR, NLN, SLC38A8, STXBP6, PHACTR2, UBE2A,
SPON1, PCDHB10, ST8SIA4, DBNDD1, KIT, EFNA2, MED12L, FSTL4, PLEKHA6, CNTNAP5, CILK1, VEGFC, CDADC1, SNX7, ELMO1, WNT4, CD226, CACNA1C, FOXP2, ITSN2, CYP2J2, NANS, RAB6D, ADAM12, MEF2A,
THSD7A, BRI3, GTF2IRD1, GUCY1A1, AKR1C1, C1orf53, CACHD1, TRIM8, SOX14, CHRNA3, SMPX, SEZ6L, HOMER2, RSU1, RAP1GDS1, OC90, CA12, EPS15, LOC727799, ABCB10, AKR1C3, GRM7, BMP5, NALF1, CHAC1,
GNL2, LRTM2, VASN, LKAAEAR1, C1QTNF2, TMTC1, MEI1, ERO1A, NR2F2, RPEL1, SHISAL2A, METTL8, SEMA3E, IMPA1, COPS9, FAM86C1P, CHRM2, RBBP9, PTPRM, ELAPOR2, SH2D4A, ARHGAP18, SOCS6, E2F7, MAMDC2,
POLR1G, PTPRF, SRPK2, LSAMP, MTMR11, TMEFF2, RGS7BP, SESN3, PBX4, CRYGD, STARD4, PROX1, BSPRY, LRRC49, LOC150519, PYGL, DAPL1, DNAH5, SUSD2, CPNE4, POLRMT, LRRN1, KIRREL3, CHRNA2, PAQR9,
PLS1, ZNF423, TMEM232, CCDC112, ZNF155, PLXDC2, GULP1, FEM1C, ADCY3, SPOCK1, ANKEF1, DGKH, TNFAIP2, TENM4, TANC1, BDH2, NTS, ATP6V0B, DENND2D, CREB3L3, SLC35C1, PHKB, FAM86B1, CARTPT, RSRC1,
DPP3, RSPO3, IFI27L1, KLHL13, EYA4, SEPTIN6, SPATA22, FAM135B, MCCC2, PLEKHA7, CDH6, CAMK2D, LRRC39, RASL10B, PPM1L, KCNC2, SSR3, SYNPR, COX6A2, KCNK2, CTSH, RASGRP2, TRNP1, ATP6AP2, GRIK1,
PARP8, ST8SIA6, AUTS2, STUM, LOC149351, HMGB3P6, GDPD5, ZNF710, DHX36, AKR1C4, RUNX1-IT1, COL4A4, ADCYAP1, CAPN13, INPP5A, OPRK1, SCAMP1, PAPPA, TMEM65, LOC388849, CLDN12, RAB3C, PTPN4, PPFIBP1, DNAAF1,
SLC6A1, SEMA4G, MANSC1, NPR1, UXS1, FZD8, ACTA1, RBP1, CASP7, XYLT2, FAM169A, LOC100130256, DNER, WNT5A, INPP4B, B3GNT7, BMP3, CLIC5, STK24, GPR161, RASL11A, PRSS23, PPM1E, NDFIP1, DYNC1LI1,
HMGCLL1, TDRG1, SNX10, VAV3, SMAP1, COL1A1, ERG28, TUBG1, SLC17A6, DNAJB4, TSPAN14, TAF11, SLITRK6, MAPRE2, PLEKHJ1, LOC90246, VAMP2, NRSN1, DEFB1, KDM7A-DT, GOLGA2P7, GOLGA2P10, SUMO3, CASP9, TENM3,
EHBP1, PLEKHG1, CEACAM22P, CSRP2, EME1, GREM2, LRP8, EPN3, INGX, GAP43, TOX2, KCNK13, HMGB3P22, STC2, RILP, UST, ZDHHC14, PRELID2, ANKRD7, ALKBH6, OTX2, IPCEF1, NEB, GHRH, FST,
HTR7P1, IDH1, CACNG1, CLASP2, EAF1, TMUB1, CFAP61, WNT5B, CLTCL1, RASSF4, MTOR, HMGB3P1, NDST1, FRMPD1, ANKRD9, MMGT1, RGMA, ZFHX3, KCNA5, LMO1, LRRN2, HDC, TES, PRXL2A, GTF2H3,
HMCN1, KRT13, ANO4, C8orf82, SUSD4, CTXN3, LINC02716, DQX1, RETREG1, MRPL3, OTUD1, LIPG, KCNJ14, PDHX, NIPA2, ZNF223, PLAGL1, RABAC1, AAK1, MEX3B, VWA8, SLC24A3, PPP2CA, RNF220, EXTL2,
ZNF295-AS1, SLC25A16, PCDHGA1, SIPA1L2, NUDT22, LRPPRC, ABHD11, TRPC3, GPAT2, AGFG1, HMGCS1, PPP2CB, HDAC9, FBLN5, PANK1, TRIQK, ENPP5, TTN, ITGA4, TGFBR2, RPE65, KLHL7, NEK11, EPHX2, NRP1,
ADGRB1, DSEL, TMED5, HCFC1R1, KIAA0232, ZWINT, TMEM213, TMEM184C

Low expression (322):
MICU2, MTR, SPARCL1, TNPO1, C17orf107, CNIH4, C8orf34, KCTD20, CLEC4G, AP1S2, LOC100128239, CHCHD7, ETNK1, DDX39B, MPP3, TWF2, GMCL1, LOC400684, EIF4B, HGSNAT, PRRT4, NAA35, LXN, KLF10, MIS18A,
COX19, ZNF267, MAD1L1, INO80C, SLC7A14, MGC72080, TLE4, PLEKHO1, HAS3, LINC01341, XKR6, CCDC149, ZNF189, TSLIG3C, RPL28, TRAF3, FOXP4, SNED1, LOC643201, MPP7, EIF3E, DTX4, CNIH1, WDPCP, CASTOR3P,
PTPRE, SAMD1, SHF, NPTX1, RYR2, LOC100287869, RPL22, SLC25A44, EXO5, FAM228B, RPS6KA2, KRT10, FBXO25, NEUROD2, ANKRD28, LRRC42, PRSS2, C1orf174, SOWAHA, USP46-DT, RABGAP1, CCZ1B, FBXO48, GFRA2, RPSAP15,
CABP1, MBLAC2, SPDYE1, CTBP2, LAMC1, LINC02145, ENO1, IL27RA, SIRAL2, GRPR, SCGB3A1, EIF3D, KBTBD11, RPL10P1, DCAF16, GTF2B, TYW1, HMCES, USP47, RBBP7, R3HCC1L, EIF3L, AP3M1, MMP16, HCG4,
UTP23, RNF149, CCDC59, HAPLN1, ZDHHC8BP, KIDINS220, ZSWIM7, CCDC82, PDE1A, PIP5K1B, CEP63, GCC1, RPL10L, LAMP5, STK4, JMJD1C-AS1, MED27, C2CD4D, PHACTR1, ZCCHC3, CSAD, CNR1, LTO1, TBC1D9B, STAC2,
CDK13, SH3BP5, DNMT3A, TEX10, ANAPC10, RPL27, TCF4, GREB1, MNS1, TNIP3, NOVA1, DUSP23, AGO1, PRSS1, LURAP1, RILPL1, RAE1, PDCD6IPP2, HSF2, ING1, DIPK2A, CRCP, PRSS3P2, RPL10, USP28,
CTBP2P4, CYP26B1, SECISBP2, SCAMP1-AS1, GOLGA7B, NAB1, RPL23, TMEM74, HNRNPA1P33, SMG1P2, RPSAP52, TMEM200A, DMAC1, RPS6KA6, FRG1, ELF2, LOC100129321, NLRX1, SMIM8, LINC00622, SAMD14, NOS1, TRIP4, GSTM4, TSPAN19,
LOC440311, ZBTB24, ABHD18, HBZ, RNF19A, SLC49A3, RPRML, UBE2D4, ZNF607, CCDC28A, NUPR2, PRINS, SGSM1, MED6, MAP2K5, STAMBPL1, ERBB4, DTNB, RPL17, DANCR, PHF13, VMA12, EPHA7, ZNF731P, RPL7A,
USP30, NPAS1, ZNF135, GNAI1, MPPED2, ALS2CL, CRYM, CCNH, CRIP3, MICAL1, LIPT1, COL22A1, PRSS3, MAPKAPK5-AS1, ING2, PGM1, CARS2, ALG6, EEF1AKMT2, STX2, RPSAP9, PSMB6, HACL1, DET1, S100P,
EXT2, GTPBP8, PPP1R1C, CIAO2B, PALM3, SNHG28, NFIB, CCDC47, DDRGK1, DIP2A, USP37, PGLS, IK, SH3GL3, WDR83OS, ZSCAN12, ESD, ZNF789, SCAND2P, HS3ST4, CHRNB3, LOC100287430, PRKCI, NUDT1, ST3GAL1,
CCND3, ZNF136, HERC4, UXT, MRPL33, SIAH3, KANSL3, KNSTRN, CYP3A7, COQ7, CUL4B, ZNF426, E2F6, PIAS1, USE1, LOC100190986, NUAK1, HDDC2, FLJ40288, RAB3IP, PAFAH1B3, LOC729973, RASIP1, PEG10, RPS2P32,
SIPA1L1, SERTAD4, CPLX2, GMCL2, RGN, MBNL2, CPNE8, PELO, EXOSC2, MBL1P, RPUSD4, ADGRV1, KLRG1, NNAT, PLAG1, C12orf57, RPL7, SHROOM2, DACH1, RPS3, RPS20, EEF1G, MALT1, SNRPE, CNPY3,
SNAPC5, NEBL, ADRA1A, LOC441728, FLJ44635, FBXO31, ANKAR, ITGAE, FBXO22, LIN54, FAHD2B, FOSL1, OPTN, TNFSF13B, NUMB, KCNK1, RFC3, ABLIM3, BAIAP2-DT, ABCC8, EDEM1, ADAM17

Gene list: medial group of nuclei, left
